Organism: Candida tropicalis MYA-3404
Source: Gene Ontology annotations
Aspect: biological process
Evidence codes: IEA electronic annotation

Genes annotated directly (3):
- YCK2 (serine/threonine protein kinase): acts upstream of or within, IEA
- CTRG_00256 (uncharacterized protein): acts upstream of or within, IEA
- CAC2 (Cac2p): acts upstream of or within, IEA

Further genes annotated to more specific terms (35):
BCR1, BRG1, CAS4, CBK1, CHK1, CMP1, CPH1, CRZ2, CSR1, CYR1, CZF1, GCN4, GTR1, IRA2, KIC1, MED20, MKC1, MOB2, MSB2, NDT80, RAS1, RHB1, RME1, ROB1, SNF2,
SOH1, SRB9, STE2, TAF14, TEC1, TPK1, TPK2, TYE7, WOR1, ZCF32

GO term: regulation of single-species biofilm formation
Any process that modulates the frequency, rate or extent of single-species biofilm formation.
Identifier: GO:1900190
Parent terms: is a regulation of cellular process
Regulates: regulates single-species biofilm formation
Child terms with annotated genes: negative regulation of single-species biofilm formation (2); positive regulation of single-species biofilm formation (13); regulation of single-species biofilm formation in or on host organism (1); regulation of single-species biofilm formation on inanimate substrate (33)
